single-stranded DNA 3'-5' DNA exonuclease activity
Arabidopsis thaliana, Gene Ontology annotations

Catalysis of the sequential cleavage of mononucleotides from a free 3' terminus of a single-stranded DNA molecule.

Identifier: GO:0008310
Synonyms: single-stranded DNA 3'-5' exodeoxyribonuclease activity
Parent terms: is a 3'-5'-DNA exonuclease activity; is a single-stranded DNA exodeoxyribonuclease activity
Aspect: molecular function
Evidence codes: IBA biological aspect of ancestor; IDA direct assay; IEA electronic annotation

Genes annotated directly (3):
- AT3G11770 (Polynucleotidyl transferase, ribonuclease H-like superfamily protein): enables, IDA PMID:28463111; IBA; IEA
- AT5G48350 (Polynucleotidyl transferase, ribonuclease H-like superfamily protein): enables, IBA; IEA
- AT5G06450 (Polynucleotidyl transferase, ribonuclease H-like superfamily protein): enables, IDA PMID:28463111; IBA; IEA

Genes annotated directly: enables, IBA (12):
AT1G56310, AT2G36110, AT3G12410, AT3G12430, AT3G12440, AT3G12460, AT3G12470, AT3G62320, AT4G13885, TIL1, TIL2, WRNEXO
